# PMC7517653 F6

Organism: Homo sapiens
Source: Enrichr library PFOCR Pathways 2023
Set type: genes read from a pathway figure of a published paper
Resource: https://pfocr.wikipathways.org/

Genes (13):
COL1A1, COL1A2, COL3A1, COL5A1, CYP24A1, DHCR24, FABP4, FBP2, HK2, NSDHL, PPARA, PPARG, TECR

Study: PMC7517653
